# GO0046902 regulation of mitochondrial membrane permeability

Organism: Mus musculus
Source: miEAA, miRWalk GO mature

microRNAs (8):
mmu-miR-34b-5p mmu-miR-155-5p mmu-miR-221-3p mmu-miR-125b-5p mmu-miR-29b-3p mmu-miR-15a-5p mmu-miR-30e-5p mmu-miR-425-5p
